Organism: Homo sapiens
Source: Harmonizome dataset GeneRIF Biological Term Annotations
Set type: biological term
Association: gene-biological term associations from literature-supported statements describing functions of genes
Measurement: association by literature curation

Genes (375):
ABCB1, ACAT2, ACE, ACSM3, ADAM10, ADAM17, ADAM19, ADAM9, ADIPOQ, AHR, AHSG, AICDA, AKT1, ALDOB, ALPI, ANXA2, APC, APEX1, APOA1, APOA4, APOE, APOH, AQP8, ARHGDIA, ARPC2,
ATG16L1, BBC3, BCL3, BIRC3, BIRC5, BRAF, BSN, BTNL2, C19orf33, CA2, CALCA, CARD8, CARD9, CASP9, CCL11, CCL2, CCL21, CCL24, CCL26, CCL3, CCN2, CCN4, CCND1, CCNY, CCR3,
CCR6, CD14, CD209, CD40, CD40LG, CD55, CD80, CD86, CDH1, CDKN2A, CDX2, CFLAR, CHGA, CHGB, CITED2, CLDN1, CLDN18, CLDN2, CLDN4, CLDN7, CLEC2D, CLEC7A, CRHR1, CRHR2, CRP,
CTLA4, CTNNB1, CTSG, CXCL1, CXCL10, CXCL11, CXCL13, CXCL8, CXCL9, CXCR3, CXCR4, CYC1, CYP1A1, DAPK1, DCC, DEFB1, DEFB4A, DLG5, DMBT1, DUOX2, DUOXA2, ECM1, EED, EGFR, EGR1,
EIF2S1, ELF3, ENPP2, EPHX1, ESR1, EYA4, F2, F2R, F2RL1, F2RL3, F5, FABP2, FAS, FCGR2A, FCGR3A, FCGR3B, FHIT, FOXP3, FUBP1, FUT2, GATA3, GCNT3, GPBAR1, GPR35, GRN,
GSTM1, GSTP1, GSTT1, HAVCR2, HERC2, HIF1A, HLA-B, HLA-C, HLA-DQB1, HLA-DRB1, HLA-DRB3, HLA-G, HMGB1, HMGB2, HMOX1, HNF4A, HPS4, HPSE, HSD11B1, HSD11B2, HSF2, HSPA1B, HSPA4, IBD5, ICAM1,
ICOS, IDO1, IFITM1, IFITM3, IFNG, IGF2, IL10, IL10RA, IL10RB, IL11, IL12A, IL12B, IL13, IL13RA2, IL15, IL17A, IL17C, IL17F, IL17REL, IL18, IL19, IL1B, IL1RN, IL2, IL20,
IL21, IL22, IL23A, IL23R, IL27, IL33, IL33R, IL37, IL4, IL5, IL6, IL6R, IL9R, IRAK3, IRF5, IRGM, ITGAL, JAK2, KCNN1, KLF6, KRAS, KRT18, KRT20, KRT7, KRT8,
LAMB1, LEP, LEPR, LPL, LRG1, LTF, LYZ, MADCAM1, MBL2, MDK, MEFV, MFGE8, MICA, MICB, MIF, MIR124-1, MIR143, MIR145, MIR155, MIR196A2, MIR19A, MIR221, MIR222, MIR499A, MLH1,
MME, MMP1, MMP10, MMP14, MMP2, MMP3, MMP7, MMP8, MMP9, MPO, MST1, MST1R, MTHFD1, MTHFR, MTR, MUC17, MUC2, MYB, MYO9B, NAMPT, NAT2, NFATC1, NFATC2, NFE2L2, NFKB1,
NFKBIA, NKX2-3, NOD1, NOD2, NOS2, NQO1, NR1H4, NR1I2, NR3C1, NR5A2, NTF3, OCLN, OTUD3, OVGP1, P2RX3, PADI4, PANX1, PECAM1, PER3, PI3, PIK3CA, PLA2G2E, PON1, PPARG, PRDM1,
PROSER1, PRSS1, PTEN, PTGDR2, PTGDS, PTGER4, PTGS1, PTGS2, PTPN11, PTPN2, PTPN22, PTPN6, PTPRS, PTX3, PYY, RARRES2, RAVER2, RB1, RBPJ, REG1A, REL, RELA, RNF128, RNF186, RUNX3,
S100A1, S100A9, S100B, SAA1, SCD, SCG2, SCNN1B, SCNN1G, SDC1, SDHA, SELE, SELPLG, SERPINA12, SERPINB1, SERPINF1, SFRP1, SFTPD, SLC15A1, SLC16A1, SLC22A4, SLC22A5, SLC26A3, SLC6A14, SLC6A4, SLC9A1,
SLC9A3, SLIT2, SMOX, SOCS1, SOCS3, SOD2, SPI1, SPP1, ST14, STAT1, STAT3, STAT4, STAT5A, STAT6, TAC1, TACR1, TCF4, TERF2, TERF2IP, TGFB1, TGFBR1, TIMP1, TIMP4, TLR2, TLR4,
TLR5, TLR9, TMEFF2, TNF, TNFRSF14, TNFRSF1A, TNFRSF1B, TNFRSF6B, TNFRSF8, TNFSF10, TNFSF15, TP53, TRAF2, TRAF3IP2, TREM1, TRPV4, TWIST1, TXNIP, UQCRQ, VDR, VEGFA, VIPR1, XBP1, XRCC1, ZAP70

Set: colitis
Inflammation of the COLON section of the large intestine (INTESTINE, LARGE), usually with symptoms such as DIARRHEA (often with blood and mucus), ABDOMINAL PAIN, and FEVER. (Experimental Factor Ontology, EFO_0003872)
